pseudohypoaldosteronism
Drosophila melanogaster, Alliance of Genome Resources disease annotations

A heterogeneous group of disorders characterized by renal electrolyte transport dysfunctions. Congenital forms are rare autosomal disorders characterized by neonatal hypertension, HYPERKALEMIA, increased RENIN activity and ALDOSTERONE concentration. The Type I features HYPERKALEMIA with sodium wasting; Type II, HYPERKALEMIA without sodium wasting. Pseudohypoaldosteronism can be the result of a defective renal electrolyte transport protein or acquired after KIDNEY TRANSPLANTATION.

Identifier: DOID:4479
Synonyms: familial hyperpotassemia and hypertension; Familial Hypertensive Hyperkalemia; Familial Hypertensive Hyperkalemias; Pseudohypoaldosteronisms
Parent terms: is a renal tubular transport disease
Child terms with annotated genes: autosomal recessive pseudohypoaldosteronism type 1 (6)
Evidence codes: IEA electronic annotation

Associated genes (7):
- Cul3 (Cullin 3): implicated via orthology, IEA based on CUL3 (Hsa), Cul3 (Mmu)
- fray (frayed): implicated via orthology, IEA based on Stk39 (Mmu)
- kel (kelch): implicated via orthology, IEA based on KLHL3 (Hsa), Klhl3 (Mmu)
- Nach (nach): implicated via orthology, IEA based on SCNN1B (Hsa)
- ppk16 (pickpocket 16): implicated via orthology, IEA based on SCNN1B (Hsa)
- ppk22 (pickpocket 22): implicated via orthology, IEA based on SCNN1G (Hsa)
- Wnk (Wnk kinase): implicated, CEA (M{UAS-Wnk.L421F}unspecified) PMID:29602832; CEA (M{UAS-Wnk.D420A}unspecified) PMID:25086033; CEA (P{KK102654}unspecified) PMID:25086033 | implicated via orthology, IEA based on WNK1 (Hsa), WNK4 (Hsa), Wnk4 (Mmu), wnk-1 (Cel)

Further genes annotated to more specific terms (3):
ppk12, ppk28, ppk8
